cardiofaciocutaneous syndrome 3
Homo sapiens, Rat Genome Database disease ontology annotations

A cardiofaciocutaneous syndrome that has material basis in heterozygous mutation in the MAP2K1 gene on chromosome 15q22.31.

Identifier: DOID:0111462
Synonyms: CFC3
Parent terms: is a autosomal dominant disease; is a cardiofaciocutaneous syndrome
Evidence codes: IAGP association of genotype and phenotype

Genes annotated directly (1):
- MAP2K1 (mitogen-activated protein kinase kinase 1): IAGP from ClinVar; IAGP from OMIM; IAGP from ClinVar PMID:12370306; 10 more
